# regulation of production of molecular mediator of immune response

Organism: Canis lupus familiaris
Source: Gene Ontology annotations
Aspect: biological process
Evidence codes: IEA electronic annotation

Any process that modulates the frequency, rate, or extent of the production of molecular mediator of immune response.

Genes annotated directly (1):
- TRAF2 (TNF receptor associated factor 2): involved in, IEA

Further genes annotated to more specific terms (78):
A0A8I3MKX3, APOA1, APOA2, B2M, C17orf99, CALHM6, CCR2, CD22, CD226, CD74, CLEC7A, DDX1, DDX21, DENND1B, DHX36, EPHB2, F2RL1, FFAR2, FOXP3, FZD5, GALNT2, HK1, HMCES, IL10, IL13,
IL17F, IL18, IL18R1, IL1B, IL21, IL4, IL5, IL6, INAVA, KIT, KLK7, KMT5C, LACC1, MAD2L2, MALT1, MIF, MLH1, MSH2, MZB1, NOD2, NR4A3, PARP3, PAXIP1, PKP3, PLCG2,
PRKCZ, PTPN22, PTPRC, RIF1, RSAD2, SASH3, SECTM1, SEMA7A, SHLD1, SLAMF1, SMAD7, SPHK2, STX4, SUPT6H, TBX21, TFRC, TGFB1, TGFB2, TGFB3, TLR9, TNF, TNFRSF14, TNFRSF1B, TNFSF13, TP53BP1,
TRIL, WNT5A, XBP1

Identifier: GO:0002700
Parent terms: is a regulation of immune effector process; is a regulation of gene expression
Regulates: regulates production of molecular mediator of immune response
Child terms with annotated genes: regulation of immunoglobulin production (29); negative regulation of production of molecular mediator of immune response (13); positive regulation of production of molecular mediator of immune response (63); regulation of cytokine production involved in immune response (48); regulation of antimicrobial peptide production (2); regulation of granzyme B production (1)
